Gene list: RPAP1
Species: Homo sapiens
Database: Harmonizome dataset Pathway Commons Protein-Protein Interactions
Description: RNA polymerase II associated protein 1. This protein forms part of the RNA polymerase II (RNAPII) enzyme complex and may recruit RNAPII to chromatin through its interaction with acetylated histones. [provided by RefSeq, Jul 2012] (NCBI Entrez Gene Database, 26015)
Link: http://www.ncbi.nlm.nih.gov/gene/26015
Set type: interacting protein
Association: protein-protein associations from low-throughput or high-throughput protein-protein interaction data
Measurement: association by data aggregation

Genes (43):
- ANAPC1 (anaphase promoting complex subunit 1)
- ARHGAP23 (Rho GTPase activating protein 23)
- BAG6 (BAG cochaperone 6)
- CCT6A (chaperonin containing TCP1 subunit 6A)
- CIAO1 (cytosolic iron-sulfur assembly component 1)
- CSNK2B (casein kinase 2 beta)
- DDX3Y (DEAD-box helicase 3 Y-linked)
- EFTUD2 (elongation factor Tu GTP binding domain containing 2)
- ELAVL1 (ELAV like RNA binding protein 1)
- ERBIN (erbb2 interacting protein)
- GPN1 (GPN-loop GTPase 1)
- HLTF (helicase like transcription factor)
- HNRNPA1 (heterogeneous nuclear ribonucleoprotein A1)
- HSPA8 (heat shock protein family A (Hsp70) member 8)
- HSPD1 (heat shock protein family D (Hsp60) member 1)
- IGBP1 (immunoglobulin binding protein 1)
- IGF2BP1 (insulin like growth factor 2 mRNA binding protein 1)
- ILF3 (interleukin enhancer binding factor 3)
- ILK (integrin linked kinase)
- IPO9 (importin 9)
- KIF11 (kinesin family member 11)
- LAGE3 (L antigen family member 3)
- MAGEA6 (MAGE family member A6)
- MAGED2 (MAGE family member D2)
- MCM10 (minichromosome maintenance 10 replication initiation factor)
- MEPCE (methylphosphate capping enzyme)
- NUMA1 (nuclear mitotic apparatus protein 1)
- PAICS (phosphoribosylaminoimidazole carboxylase and phosphoribosylaminoimidazolesuccinocarboxamide synthase)
- PHF8 (PHD finger protein 8)
- POLR2B (RNA polymerase II subunit B)
- POLR2C (RNA polymerase II subunit C)
- POLR2J (RNA polymerase II subunit J)
- POLR3A (RNA polymerase III subunit A)
- POLR3B (RNA polymerase III subunit B)
- POT1 (protection of telomeres 1)
- PPIL3 (peptidylprolyl isomerase like 3)
- PPP4C (protein phosphatase 4 catalytic subunit)
- SLFN11 (schlafen family member 11)
- SRP72 (signal recognition particle 72)
- SYTL2 (synaptotagmin like 2)
- TERF2IP (TERF2 interacting protein)
- UBC (ubiquitin C)
- ZFR (zinc finger RNA binding protein)
